Organism: Arabidopsis thaliana
Source: AGRIS AtRegNet (part 2 of 2)

DAP-seq targets, PMID 27203113, continued:
AT4G16720, AT4G16745, AT4G16810, AT4G16830, AT4G17080, AT4G17100, AT4G17245, AT4G17420, AT4G17470, AT4G17580, AT4G17650, AT4G17790, AT4G17810, AT4G17830, AT4G17900, AT4G17908, AT4G17960, AT4G17975, AT4G18180, AT4G18425, AT4G18540, AT4G18650, AT4G18930, AT4G19150, AT4G19220,
AT4G19390, AT4G19410, AT4G19420, AT4G19430, AT4G19450, AT4G19460, AT4G19520, AT4G19530, AT4G19580, AT4G19720, AT4G19730, AT4G19740, AT4G19820, AT4G19970, AT4G20080, AT4G20100, AT4G20190, AT4G20220, AT4G20330, AT4G20480, AT4G20800, AT4G20930, AT4G21192, AT4G21260, AT4G21437,
AT4G21580, AT4G21780, AT4G21870, AT4G21970, AT4G22030, AT4G22120, AT4G22217, AT4G22240, AT4G22460, AT4G22513, AT4G22530, AT4G22545, AT4G22580, AT4G22592, AT4G22770, AT4G22790, AT4G22800, AT4G22820, AT4G23090, AT4G23103, AT4G23440, AT4G23500, AT4G23530, AT4G23540, AT4G23915,
AT4G23930, AT4G24350, AT4G24530, AT4G24780, AT4G24805, AT4G24950, AT4G25090, AT4G25370, AT4G25386, AT4G25690, AT4G25719, AT4G26095, AT4G26375, AT4G26390, AT4G26470, AT4G26490, AT4G26830, AT4G26880, AT4G27020, AT4G27190, AT4G27270, AT4G27290, AT4G27340, AT4G27595, AT4G27790,
AT4G27840, AT4G27900, AT4G28070, AT4G28088, AT4G28100, AT4G28290, AT4G28330, AT4G28350, AT4G28570, AT4G28740, AT4G28800, AT4G28840, AT4G28890, AT4G28920, AT4G29103, AT4G29310, AT4G29560, AT4G29640, AT4G29920, AT4G29950, AT4G29960, AT4G30030, AT4G30150, AT4G30240, AT4G30250,
AT4G30260, AT4G30490, AT4G30680, AT4G30790, AT4G30872, AT4G30970, AT4G30990, AT4G31030, AT4G31240, AT4G31320, AT4G31350, AT4G31470, AT4G31520, AT4G31660, AT4G31680, AT4G31890, AT4G31960, AT4G32000, AT4G32340, AT4G32420, AT4G32440, AT4G32480, AT4G32765, AT4G33150, AT4G33160,
AT4G33620, AT4G33625, AT4G33800, AT4G33830, AT4G33860, AT4G33890, AT4G33905, AT4G33920, AT4G33945, AT4G33960, AT4G33980, AT4G34220, AT4G34380, AT4G34450, AT4G34480, AT4G34560, AT4G34600, AT4G34670, AT4G34930, AT4G34950, AT4G34960, AT4G35030, AT4G35240, AT4G35589, AT4G35670,
AT4G35680, AT4G35820, AT4G35837, AT4G35980, AT4G36000, AT4G36052, AT4G36245, AT4G36268, AT4G36390, AT4G36515, AT4G36530, AT4G36550, AT4G36610, AT4G36648, AT4G36700, AT4G36770, AT4G36988, AT4G37080, AT4G37180, AT4G37380, AT4G37420, AT4G37440, AT4G37510, AT4G37810, AT4G38225,
AT4G38250, AT4G38350, AT4G38540, AT4G38760, AT4G38860, AT4G38870, AT4G39140, AT4G39290, AT4G39420, AT4G39670, AT4G39690, AT4G39795, AT4G39838, AT4G39860, AT4G39955, AT4G40070, AT5G01020, AT5G01090, AT5G01170, AT5G01215, AT5G01320, AT5G01380, AT5G01542, AT5G01732, AT5G01740,
AT5G01780, AT5G01850, AT5G01880, AT5G01890, AT5G02021, AT5G02025, AT5G02090, AT5G02220, AT5G02280, AT5G02420, AT5G02460, AT5G02502, AT5G02530, AT5G02670, AT5G02940, AT5G02960, AT5G02970, AT5G03140, AT5G03330, AT5G03380, AT5G03435, AT5G03495, AT5G03610, AT5G03795, AT5G03820,
AT5G03837, AT5G03870, AT5G04250, AT5G04386, AT5G04680, AT5G04690, AT5G04760, AT5G04810, AT5G04830, AT5G05025, AT5G05050, AT5G05180, AT5G05220, AT5G05250, AT5G05320, AT5G05330, AT5G05450, AT5G05795, AT5G05800, AT5G05910, AT5G06125, AT5G06130, AT5G06278, AT5G06520, AT5G06660,
AT5G06730, AT5G06940, AT5G07090, AT5G07170, AT5G07490, AT5G07600, AT5G07630, AT5G07640, AT5G07790, AT5G07800, AT5G07820, AT5G08310, AT5G08391, AT5G08600, AT5G09300, AT5G09430, AT5G09460, AT5G09461, AT5G09462, AT5G09463, AT5G09560, AT5G10320, AT5G10340, AT5G10410, AT5G10580,
AT5G10650, AT5G10660, AT5G10780, AT5G10946, AT5G11070, AT5G11090, AT5G11130, AT5G11242, AT5G11410, AT5G11470, AT5G11620, AT5G11660, AT5G11990, AT5G12010, AT5G12270, AT5G12300, AT5G12340, AT5G12420, AT5G12900, AT5G13181, AT5G13225, AT5G13260, AT5G13720, AT5G13760, AT5G13810,
AT5G13940, AT5G14450, AT5G14495, AT5G14690, AT5G14700, AT5G14790, AT5G14840, AT5G14850, AT5G14940, AT5G14980, AT5G15190, AT5G15560, AT5G15570, AT5G16010, AT5G16120, AT5G16200, AT5G16235, AT5G16240, AT5G16280, AT5G16360, AT5G16420, AT5G16500, AT5G16567, AT5G16740, AT5G16920,
AT5G17233, AT5G17280, AT5G17350, AT5G17380, AT5G17590, AT5G17720, AT5G17830, AT5G18130, AT5G18310, AT5G18320, AT5G18600, AT5G18780, AT5G18910, AT5G18920, AT5G19090, AT5G19165, AT5G19170, AT5G19250, AT5G19580, AT5G19630, AT5G19640, AT5G19860, AT5G19940, AT5G19970, AT5G20030,
AT5G20110, AT5G20181, AT5G20500, AT5G21110, AT5G21940, AT5G22180, AT5G22190, AT5G22270, AT5G22430, AT5G22460, AT5G22470, AT5G22730, AT5G22760, AT5G22791, AT5G22850, AT5G22860, AT5G22920, AT5G23027, AT5G23100, AT5G23690, AT5G23750, AT5G23930, AT5G23970, AT5G23989, AT5G24010,
AT5G24210, AT5G24260, AT5G24355, AT5G24450, AT5G24570, AT5G24650, AT5G24740, AT5G24790, AT5G24810, AT5G24879, AT5G25425, AT5G25430, AT5G25440, AT5G25920, AT5G26080, AT5G26130, AT5G26160, AT5G26617, AT5G26622, AT5G27140, AT5G27495, AT5G27510, AT5G27690, AT5G27900, AT5G27902,
AT5G27920, AT5G27930, AT5G28050, AT5G28170, AT5G28237, AT5G28285, AT5G28300, AT5G28463, AT5G28470, AT5G31804, AT5G32072, AT5G35110, AT5G35605, AT5G35610, AT5G35753, AT5G35805, AT5G35860, AT5G36160, AT5G36200, AT5G37000, AT5G37010, AT5G37170, AT5G37220, AT5G37320, AT5G37340,
AT5G37360, AT5G37445, AT5G37450, AT5G37490, AT5G37530, AT5G37540, AT5G37650, AT5G37690, AT5G37732, AT5G37840, AT5G37970, AT5G37980, AT5G38190, AT5G38310, AT5G38314, AT5G38350, AT5G38386, AT5G38610, AT5G38700, AT5G38710, AT5G38790, AT5G38810, AT5G38870, AT5G38910, AT5G38940,
AT5G39000, AT5G39230, AT5G39480, AT5G39490, AT5G39520, AT5G39861, AT5G39880, AT5G39910, AT5G39990, AT5G40040, AT5G40155, AT5G40450, AT5G40460, AT5G40790, AT5G40880, AT5G41190, AT5G41280, AT5G41310, AT5G41420, AT5G41550, AT5G41810, AT5G41850, AT5G42050, AT5G42070, AT5G42405,
AT5G42505, AT5G42570, AT5G42635, AT5G42680, AT5G42730, AT5G42905, AT5G42940, AT5G43065, AT5G43120, AT5G43180, AT5G43450, AT5G43535, AT5G43560, AT5G43590, AT5G43745, AT5G43790, AT5G43830, AT5G43870, AT5G44005, AT5G44260, AT5G44360, AT5G44375, AT5G44470, AT5G44530, AT5G44630,
AT5G44690, AT5G44710, AT5G44730, AT5G44960, AT5G45085, AT5G45095, AT5G45120, AT5G45200, AT5G45530, AT5G45790, AT5G46000, AT5G46080, AT5G46105, AT5G46490, AT5G46640, AT5G46680, AT5G46780, AT5G46877, AT5G46900, AT5G47150, AT5G47225, AT5G47229, AT5G47310, AT5G47430, AT5G47440,
AT5G47480, AT5G47530, AT5G47590, AT5G47790, AT5G47920, AT5G47970, AT5G47980, AT5G48110, AT5G48140, AT5G48175, AT5G48270, AT5G48480, AT5G48510, AT5G48540, AT5G48575, AT5G48630, AT5G48640, AT5G48740, AT5G48750, AT5G48790, AT5G48800, AT5G49040, AT5G49120, AT5G49140, AT5G49280,
AT5G49334, AT5G49370, AT5G49448, AT5G49525, AT5G49600, AT5G49690, AT5G49750, AT5G49990, AT5G50130, AT5G50290, AT5G50340, AT5G50370, AT5G50890, AT5G50915, AT5G51055, AT5G51260, AT5G51470, AT5G51500, AT5G51670, AT5G51740, AT5G51795, AT5G52020, AT5G52272, AT5G52355, AT5G52390,
AT5G52450, AT5G52620, AT5G52660, AT5G52760, AT5G52850, AT5G52882, AT5G52890, AT5G53010, AT5G53205, AT5G53220, AT5G53420, AT5G53451, AT5G53486, AT5G53500, AT5G53540, AT5G53680, AT5G53920, AT5G54000, AT5G54130, AT5G54148, AT5G54300, AT5G54400, AT5G54530, AT5G54585, AT5G54700,
AT5G54820, AT5G54860, AT5G54865, AT5G54870, AT5G55220, AT5G55420, AT5G55560, AT5G55800, AT5G55893, AT5G55960, AT5G55970, AT5G56061, AT5G56200, AT5G56369, AT5G56390, AT5G56790, AT5G56975, AT5G57040, AT5G57080, AT5G57510, AT5G57580, AT5G57610, AT5G57700, AT5G57710, AT5G57730,
AT5G57840, AT5G57887, AT5G58412, AT5G58660, AT5G58810, AT5G58950, AT5G58980, AT5G58990, AT5G59050, AT5G59130, AT5G59360, AT5G59390, AT5G59460, AT5G59770, AT5G60010, AT5G60060, AT5G60070, AT5G60090, AT5G60130, AT5G60190, AT5G60260, AT5G60350, AT5G60390, AT5G60520, AT5G60700,
AT5G60710, AT5G60720, AT5G61120, AT5G61350, AT5G61570, AT5G61670, AT5G61890, AT5G61970, AT5G62150, AT5G62340, AT5G62370, AT5G62420, AT5G62460, AT5G62510, AT5G62620, AT5G62730, AT5G62900, AT5G63070, AT5G63130, AT5G63150, AT5G63490, AT5G64110, AT5G64160, AT5G64230, AT5G64250,
AT5G64395, AT5G64550, AT5G64552, AT5G64735, AT5G65040, AT5G65166, AT5G65207, AT5G65300, AT5G65440, AT5G65500, AT5G65520, AT5G65660, AT5G65860, AT5G65920, AT5G65925, AT5G65990, AT5G66070, AT5G66080, AT5G66220, AT5G66260, AT5G66560, AT5G66600, AT5G66658, AT5G66670, AT5G66720,
AT5G66800, AT5G66817, AT5G66950, AT5G66985, AT5G67200, AT5G67340, AT5G67385, AT5G67411, AT5G67430, AT5G67540, AT5MAT, ATBETAFRUCT4, ATBFRUCT1, ATCHX1, ATCHX13, ATCTH, ATDUF1, ATG2, ATG6, ATG8B, ATG8H, ATL1F, ATL5, ATLIG4, ATMRK1,
AtMYB103, ATMYC1, ATOZI1, ATPC1, ATPMEPCRC, ATPXG2, ATS, AtS40-3, ATSPS4F, ATTPPA, ATTPS6, AUF2, AVA-P2, AZG1, AZG2, AZI1, B120, B160, BAG5, BAM1, BAM3, BAM6, BAT5, BBX12, BBX15,
BBX21, BBX28, BBX9, BCA6, BCAT-2, BCCP2, BCS1, BEH1, BEH3, BEL1, BES1, BETA-VPE, BETAG4, BG3, BGAL1, BGAL12, BGAL16, BGAL3, BGAL4, BGL2, BGLU10, BGLU11, BGLU19, BGLU2, BGLU28,
BGLU32, BGLU34, BGLU35, BGLU41, BGLU46, bHLH093, BHLH100, BHLH101, bHLH121, BIG, BIGYIN, BIM2, BIP1, BIP2, BIR6, BLH1, BLH2, BLH3, BLOS1, BME3, BOA, BOB1, BON3, BOR1, BOR5,
BPC7, BPEp, BPM1, BPS2, BRC1, BRCC36A, BRG1, BRH1, BRL2, BRL3, BRS1, BRXL1, BRXL4, BSK1, BSK4, BSK6, BSL1, BSL2, BT4, BTF3, BTI2, BTS, BUB3.2, BUD2, BXL1,
bZIP, bZIP1, BZIP25, bZIP43, bZIP5, bZIP68, BZO1, C4H, CAD5, CAM1, CAMBP25, Cand7, CaS, CASP2, CAT1, CAT3, CAX3, CAX4, CAX7, CAX9, CBF1, CBF4, CBL10, CBSX3, CCD8,
CCL, CCoAOMT1, CCR1, CDA1, cdc2cAt, CDEF1, CDG1, CDKB2;1, CDKC;1, CDL1, CDPMEK, CDS4, CDS5, CEF, CEL5, CEN2, CEP1, CEP2, CER1, CER2, CESA1, CESA6, CEV1, CGL1, CGLD27,
CHAT, CHI, ChiC, chr31, CHR38, CHR4, CHX14, CHX17, CHX2, CHX23, CHX25, CHX27, CHX6A, CHX6B, CIB22, CID9, CIL, CIP1, CIP8, CIPK17, CIPK19, CIPK7, CIPK8, CKA1, CKI1,
CKL13, CKL2, CKX2, CKX3, CLE17, CLE4, CLE42, CLE44, CLE9, CLF, CLPB2, CLPC1, CLPP5, CLPR1, CLPR4, CLPS5, CLPX, CLV3, CNGC15, CNGC16, CNGC18, CNX2, CNX7, COAD, COBL2,
COL1, COL5, COP1, COPT3, COR27, CORI3, CP1, CPFTSY, CPK15, CPK22, CPK27, CPT, CRB, CRC, CRF1, CRF10, CRF7, CRF9, CRK, CRK13, CRK24, CRK36, CRK38, CRK41, CRR28,
CSLB03, CSLD2, CSLG2, CST, CSY1, CTF2B, CuAO1, CVL1, CWINV5, CYC3B, CYCB3;1, CYCD1;1, CYCP2;1, CYP702A3, CYP706A4, CYP707A1, CYP707A3, CYP710A1, CYP711A1, CYP714A1, CYP716A1, CYP716A2, CYP71A13, CYP71A15, CYP71A26,
CYP71B10, CYP71B12, CYP71B2, CYP71B23, CYP71B27, CYP71B3, CYP71B33, CYP71B9, CYP72A7, CYP76C2, CYP76C6, CYP76G1, CYP77A6, CYP77B1, CYP78A8, CYP79F1, CYP81D4, CYP82C3, CYP83B1, CYP86A1, CYP86A4, CYP86C2, CYP86C3, CYP89A2, CYP89A5,
CYP89A6, CYP90D1, CYP94C1, CYP96A1, CYP96A15, CYP96A3, CYP96A4, CYP97A3, CYP97B3, CYP98A3, CYT1, CYTC-1, D2HGDH, D6PK, DAA1, DABB1, DAR4, DAYSLEEPER, DAZ2, DBR1, DCL2, ddf2, DDL, DEG15, DEG3,
DELTA-OAT, DELTA-VPE, DES-1-LIKE, DGK4, DGR1, DIM1A, DIN10, DIR6, DIS2, DJ1F, DML1, DMR6, DOGT1, DOT4, DOX1, DPA4, DPE1, DREB19, DREB26, DREB2A, DRNL, DRS1, DTX35, DUF 10, DUF4,
DUF7, DWF4, ECHIA, EDA12, EDA2, EDA24, EDA5, EDA6, EDF3, EGL3, EGY2, EIF2, EIF3C, EIF4G, EIN2, ELF5A-1, ELF5A-3, ELI3-1, EMB1030, EMB1080, EMB1144, emb1379, EMB1467, emb1507, emb1692,
EMB1793, EMB2271, EMB2279, EMB2656, EMB2730, emb2735, emb2742, EMB2744, EMB3011, EMB3143, EMB506, EMF1, EMF2, ENODL1, ERCC1, ERD1, ERD3, ERD6, ERD7, ERF1, ERF104, ERF15, ERF2, ERF38, ERF6,
ERO1, Erv1, ESC, ESE3, ESL1, ESP, ESP4, ETP1, ETR2, EXL2, EXL4, EXL6, EXLB1, EXO70A2, EXO70H1, EXO70H3, EXP3, EXPA15, EXPA16, EXPA23, EXPA8, EXPA9, EXPB1, EXT3, F8H,
FACE2, FAD2, FAD6, FAF2, FAH1, FAO3, FAP2, FAR1, FAR6, FATB, FBD1, FBH4, FBR12, FBS3, FBW2, FC1, FH3, FH4, FIB4, FKBP53, FKF1, FLA12, FLA15, FLA17, FLA21,
FLS3, FLS5, FMO GS-OX4, FNR1, FPF1, FQR1, FRA3, FRB1, FRD3, FRK1, FRO3, FRU, FRUCT5, FT, FTIP1, FTRA1, ftsh3, FTSH8, FUM2, FUR1, FUS3, G3Pp1, G6PD5, GA1, GA20OX3,
GA2OX6, GA2OX7, GA2OX8, GAD5, GAE3, GAE5, GAE6, GALK, GALS2, GALS3, GAMMA-VPE, GAMT1, GAS41, GASA1, GASA3, GATA23, GATA9, GATL3, GATL7, GAUT13, GAUT14, GC1, GC4, GCH, GDI1,
GDPD2, GDPD3, GDU5, GER3, GGP1, GGP3, GGPS2, GGR, GGT2, GGT3, GH3.17, GH3.9, GH9B14, GH9B15, GH9B18, GH9C2, GH9C3, GHR1, GHS1, GID1A, GIL1, GILP, GILT, GIP1, GIP2,
GL3, GlcNAc1pUT1, GLIP4, GLK2, GLN1;4, GLOX1, GLP5, GLP7, GLR2.3, GLR2.5, GLR2.7, GLR2.9, GLR3.3, GLT1, GLTP1, GLU1, GLYI4, GLYI7, GME, GOA, GolS5, GONST2, GOX1, GP ALPHA 1, GPAT3,
GPAT5, GPAT6, GPX2, GR-RBP2, GR1, GRF10, GRP14, GRP19, GRP9, GrxC5, GRXS13, GSL03, GSO1, GSR2, GSTU12, GSTZ1, GT72B1, GTE2, GulLO6, GUN1, GUS3, GXM2, GXMT1, HA4, HA6,
HA8, HA9, HAI1, HAI2, HAI3, HAL3A, HAOX1, HAT3, HB-12, HB-7, HB-8, HB16, HB18, HB2, HB21, HB23, HB40, HB53, HDG4, HDG8, HEC3, HEMA2, hemb2, HEME2, HEXO3,
HGO, HHP1, HINT 2, HINT4, HIPP21, HIPP22, HIPP25, HIR2, HK3, HKT1, HMA4, HMG2, HMGB6, HO4, HP6, HPT1, HR4, HSBP, HSF4, HSFA6A, HSFB4, HSL1, HTA11, HTA2, HTA7,
HTB2, HUB2, HVT1, HXK2, HYR1, IAA13, IAA14, IAA15, IAA18, IAA20, IAA34, IAA9, IAGLU, IAMT1, IBH1, ICK1, IDD1, IDD4, IDD5, IDL3, IDL4, IGMT2, IGMT4, ILL5, ILL6,
ILR3, IMS2, INO, INT2, IP5PII, IPS1, IPT7, IQD14, iqd15, IQD25, iqd32, IQD5, IREG2, IVD, J11, JAR1, JAZ1, KAC1, KAI2, KCS1, KCS10, KCS12, KCS2, KCS5, KCS7,
KEA2, KEU, KICP-02, KIN10, KINESIN-13A, KING1, KLCR1, KNAT3, KNAT4, KNAT6, KNAT7, KOR2, KPL, KT1, KUP10, LAC10, LAC2, LAC5, LAS1, LAX2, LBD1, LBD15, LBD22, LBD29, LBD37,
LBD38, LBD9, LBO1, LCR15, LCR16, LCR30, LCR38, LCR40, LCR48, LCR5, LCR54, LCR61, LCR69, LCR81, LEA4-5, LECRKA4.1, LEW3, LFY, LGO, LHCB5, LHT1, LHT7, LINC3, LOG1, LOG5,
LOG8, LON3, LOV1, LOX3, LOX5, LOX6, LPP4, LPR1, LPR2, LRL1, LRR XI-23, LSH10, LSH4, LSH5, LSU2, LTI65, LTP, LTP12, LUG, LUP1, M17, MAA3, MAC3B, MAKR5, MAM1,
MAN1, MAN2, MAN6, MAPKKK20, MAPKKK21, MAPKKK6, MAPKKK7, MBF1A, MBP1, MC4, MCA2, MCT1, MEB1, MEE13, MEE16, MEE48, MEE66, MEMB12, MES1, MES8, MET18, MFP2, MGL, MGT5, MIF3,
MIOX1, MIOX2, MIOX4, MIPS1, MIR156h, MIR163, MIR164a, MIR164c, MIR166e, MIR167c, MIR390b, MIR395a, MIR397a, MIR399c, MIR406, MIR447b, MIR822, MIR824, MIR851, MIR852, MKK3, MLO12, MLO9, MLP-300B, MMT,
MP, MPK19, MPL1, MRH1, MRH6, MSL2, MSL3, mtLPD1, MTPB1, MUM2, MUR4, MYB100, MYB101, MYB105, MYB107, MYB109, MYB112, MYB117, MYB119, MYB120, MYB122, MYB13, MYB15, MYB16, MYB17,
MYB2, MYB25, MYB28, MYB3, MYB305, MYB31, MYB32, MYB45, MYB48, MYB49, MYB61, MYB63, MYB64, MYB65, MYB68, MYB72, MYB73, MYB74, MYB82, MYB84, MYB85, MYB86, MYB92, MYB96, MYBL2,
MYBR1, NAC003, NAC010, NAC014, NAC025, NAC028, NAC036, NAC041, NAC042, NAC046, NAC048, NAC052, NAC053, NAC057, NAC058, NAC070, NAC080, NAC083, NAC084, NAC085, NAC090, NAC095, NAC096, NAC1, NAC100,
NAC3, NAC6, NAD-ME2, NADK2, NAGS1, NAKR3, NAP12, NAPRT2, NARA5, NAT8, NATA1, NBP35, NCED2, NCED3, NCED6, NDA2, NDB2, NDB4, NdhT, NDL3, NET1A, NET2D, NF-YA8, NF-YB12, NF-YB5,
NF-YB6, NFD5, NGA1, NGA3, NHD1, NHL1, NHL25, NHX4, NHX6, NHX8, NIA1, NIC2, NIG, NIH, NIK2, NIMIN1, NIP1;2, NIP2, NIP5;1, NIT2, NIT4, NLA, NLM1, NLP7, NMNAT,
NMT1, NOGC1, NOI, NPC4, NPH3, NPQ7, NPR1, NQR, NRPA1, NRPB6B, NRPB8B, NRPD1A, NRPE3B, NRT1.1, NRT1.5, NRT1.6, NRT1.7, NRT1.8, NRT1:2, NRT2.2, NRT2:1, NSH3, NSP3, NSP5, NST1,
NTL8, NTMC2T6.2, NTT1, NUC, NUDT10, NUDT2, NUDX13, OBF5, OBP4, OCT1, OFP10, OFP13, OFP17, OFP7, OLEO1, OPR2, OPT7, ORA59, ORG1, ORG4, ORP2A, ORP3B, ORP4A, ORP4C, OSM34,
OTP51, OVA4, OVA6, OWL1, OZS1, p24beta2, P5CS2, PAA1, PAB3, PAE2, PAL1, PAL3, PAO2, PAP1, PAP14, PAP17, PAP21, PAP28, PAP29, PAP5, PAP7, PAP8, PARVUS, PATL1, PBA1,
PBCP, PCB2, PCL1, PD1, PDAT, PDCB4, PDE331, PDE345, PDF1.5, PDF2.1, PDK, PDLP1, PDLP2, PDV1, PEL3, PEN1, PEN2, PEPKR2, PER4, PERK14, PES1, PETE1, PEX11B, PEX11E, PEX12,
PFA-DSP2, PFD5, PFK1, PFN2, PGGT-I, PGL4, PGLCT, PGSIP3, PGSIP4, PHI-1, PHL1, PHO1, PHO1;H1, PHOT1, PHR1, PHT1;1, PHT1;2, PHT1;3, PHT1;4, PHT3;2, PIE1, PIF4, PIL2, PIMT1, PIN1,
PIP1;4, PIP2;5, PIP3, PIP5K9, PIRL4, PIRL8, PIS2, PIT1, PK3, PLDALPHA3, PLL4, PLL5, PLT1, PLT2, PMAT1, PMAT2, PMDH1, PME2, PMI1, PMR5, PMSR4, PNG1, PnsB5, PnsL2, POLD3,
POR C, PORA, PP2-A11, PP2-A14, PP2-A7, PP2-B1, PP2CA, PPa2, PPa6, PPC2, PPCK1, PPDK, PPH, PPK1, PR1, PRA1.A2, PRA1.A3, PRA8, PRK, PRK5, PRN, PROPEP5, PRORP3, PRXCB, PRXIIF,
PSAH-1, PSB29, PSK5, PSKR1, PSS1, PTAC14, PTAC16, PTB1, PTEN1, PTM, PUB15, PUB8, PUB9, PUM18, PUM19, PUM24, PUMP1, PUP14, PUT1, PWD, PYD1, PYE, PYL11, PYL7, QPT,
QS, QWRF3, QWRF4, RAB7B, RABA1d, RABC2A, RABE1c, RAD23A, RAD51, RALFL19, RALFL33, RAN4, RAP2.10, RAP2.2, RAP2.4, Rap2.6L, RBCS3B, RbcX1, RBE, RBK1, RBL4, RBOH F, RBP1, RCAR1, RCD1,
RCI2A, RD19, RD2, RD21A, RD26, RDUF1, REV3, RFC1, RFL1, RGA1, RGF3, RGL1, RGL3, RGLG1, RGLG2, RGP3, RGP4, RGTB2, RGXT3, RH8, RHA1B, RHA2A, RHA3B, RHB1A, RHD6,
RIN1, RING, RK1, RK2, RK3, RKL1, RL3, RLK4, RLM1, RLP11, RLP20, RLP21, RLP22, RLP36, RLP49, RLP50, RNR1, RNR2A, RNS1, ROD1, ROP1, ROPGAP3, ROPGEF10, ROPGEF13, ROPGEF4,
ROPGEF7, ROPGEF9, RPB5C, RPL, RPL18, RPP13, RPP5, RPS10B, RPS15AD, RPS4, RPS6, RPT2, RR13, RR22, RRA3, RSH3, RSW10, RTFL1, RTFL10, RTFL22, RTFL3, RTFL5, RUP1, RUP2, RWA1,
RWA3, SAE1A, SAE2, SAF1, SAG101, SAG21, SAL2, SAM-2, SAP7, SAT32, SAUR19, SAUR36, SBE2.2, SBH2, SBP1, SBP3, SBT4.12, SCAMP4, SCE1, SCL1, scpl18, SCPL34, scpl35, scpl44, SCPL7,
SCRL23, SCRL25, SCRL27, SDD1, SDH8, SDN2, SDR3, SEC, SEC14, SEC15A, SEC1B, SEH1H, SEN1, SEOa, SEOR1, SEP4, SERAT2;1, SEU, SFP1, SGB1, SGR2, SHB1, SHD, SHH1, SHN1,
SHP1, SHT, SIGE, SIP3, SK13, SK19, SK42, SKD1, SKIP1, sks10, SKS2, sks5, SKS6, SLAH1, SLD1, SMO2-1, SMT3, SNG1, SNL6, SOL1, SOS2, SOS3, SOT12, SPHK1, SPK1,
SPL14, SPL8, SPPA, SPPL2, SPPL4, SPS3F, SQD1, SQE3, SR1, SRF5, SRO4, SRS5, SRS7, SS2, SSI2, SSL3, SSL4, SSP5, ST2B, STN7, STO, STP14, STP4, STR18, STY1,
SUC1, SUC2, SULTR4;1, SUP, SUS1, SUS3, SUS6, SUT2, SWEET10, SWEET11, SWEET12, SWEET2, SWEET3, SWEET8, SWN, SYN2, SYP124, SYP131, SYP21, SYP52, SYP73, SYTD, SZF1, TAF11, TAF14,
TAF4B, TAS1B, TAT7, TBL16, TBL24, TBL38, TBL39, TBL4, TBL8, TBP1, TCH2, TCH4, TCP15, TCP24, TCP9, TDT, TEM1, TERT, TET14, TET9, TFL2, TGA10, TGA3, TGA7, TGG2,
TH7, THAS1, THI2.1, THO7, THX, TIFY10B, TIM17-1, TINY2, TIP2, TIP4;1, TK1b, TKPR2, TLL1, TLP-3, TLP7, TMKL1, TMN6, TOP6B, TPP, TPPC, TPPD, TPPG, TPPI, TPPJ, TPR12,
TPR2, TPR7, TPS03, TPS10, TPS11, TPS2, TRE1, TRFL7, TRH1, TRM12, TRM14, TRM19, TRM25, TRM27, TRM5, TSA1, TSD2, TT16, TT5, TTA1, TTL1, TTL2, TTL4, TUF, U6acat,
UBP10, UBP14, UBP17, UBP20, UBP8, UBQ10, UBQ11, UCC3, UCN, UGP1, UGT72B3, UGT72E1, UGT73B4, UGT73D1, UGT74D1, UGT74E2, UGT75B2, UGT76C1, UGT76C2, UGT76E12, UGT76E2, UGT85A7, UGT88A1, UKL2, UKL5,
UMAMIT12, UMAMIT14, UMAMIT24, UMAMIT28, UMAMIT29, UMAMIT30, UMAMIT33, UMAMIT34, UMAMIT45, UMAMIT46, UNE1, UNE4, UPB1, URH2, UTR2, UXS3, VDD, VEL1, VEP1, VHA-E3, VHP2;2, VIP1, VIT1, VLN2, VPS24.1,
VPS24.2, VPS28-1, VSP1, VSR7, VTE5, WAG1, WAG2, WAK3, WAK4, WAKL10, WAKL3, WAKL6, WAVE2, WDL1, WIN2, WIT1, WNK1, WNK2, WOX10, WOX2, WRI1, WRKY13, WRKY20, WRKY23, WRKY25,
WRKY26, WRKY30, WRKY31, WRKY47, WRKY59, WRKY61, WRKY65, WRKY69, WRKY75, WSD1, XBAT31, XDH1, XERO1, XGD1, XI-I, XIH, XLG2, XND1, XRCC2, XRN4, XT2, XTH11, XTH13, XTH24, XTH7,
XTR6, XW6, XYL4, YLS2, YLS5, YSL2, YSL6, YSL7, YUC7, YUC8, YY1, ZCW7, ZF2, ZFHD1, ZFN2, ZFN3, ZFP2, ZFP3, ZFP8, ZIFL1, ZIFL2, ZIP3, ZKT, ZPR1, ZPR3,
ZPR4, ZW9, ZYP1b

Transcription factor: NAP (AT1G69490)
